# Carpenter syndrome

Organism: Rattus norvegicus
Source: Rat Genome Database disease ontology annotations
Evidence codes: ISO sequence orthology; ISS sequence or structural similarity

An acrocephalosyndactylia characterized by craniosynostosis, acrocephaly, obesity, syndactyly and polydactyly.

Genes annotated directly (2):
- Megf8 (multiple EGF-like-domains 8): ISO from CTD; ISO from ClinVar; ISS from MouseDO
- Rab23 (RAB23, member RAS oncogene family): ISO from CTD; ISO from ClinVar PMID:16199547

Further genes annotated to more specific terms (1):
Bag2

Identifier: DOID:0060234
Synonyms: ACPS 2; ACPS II; acrocephalopolysyndactyly type 2; acrocephalopolysyndactyly type II
Parent terms: is a acrocephalosyndactylia; is a syndrome
Child terms with annotated genes: Carpenter syndrome 1 (2); Carpenter syndrome 2 (1)
